# Motor_cortex

Organism: Homo sapiens
Source: Enrichr library Jensen TISSUES
Set type: genes or proteins expressed in a tissue or cell type
Resource: http://tissues.jensenlab.org/

Genes (11):
- ECI2 (enoyl-CoA delta isomerase 2)
- VAPB (VAMP associated protein B and C)
- CTBS (chitobiase)
- TOM1 (target of myb1 membrane trafficking protein)
- CAPN15 (calpain 15)
- TCEA1 (transcription elongation factor A1)
- SERF1A (small EDRK-rich factor 1A)
- TMEM245 (transmembrane protein 245)
- GYPE (glycophorin E (MNS blood group))
- CAMP (cathelicidin antimicrobial peptide)
- DES (desmin)
